Cone-Rod Dystrophies
Homo sapiens, DisGeNET, all sources

UMLS: C4085590
Class: Disease or Syndrome

Score 0.3 or more (5):
- AIPL1 (AIP like 1 HSP90 co-chaperone)
- UNC119 (unc-119 lipid binding chaperone)
- NUMB (NUMB endocytic adaptor protein)
- WASF3 (WASP family member 3)
- TLCD3B (TLC domain containing 3B)

Score 0.1 to 0.3 (43):
ABCA4 CRX GUCA1A GUCY2D RPGR PROM1 ATXN7 RPGRIP1 RIMS1 CACNA1F CNGA3 ALMS1 ADAM9 RAB28 CDHR1 CFAP418 CERKL PRPH2 RDH12 TTLL5 CNNM4 CEP290 POC1B CNGA1 PCYT1A
PDE6C PDE6H RHO USH2A NR2E3 SLC19A2 LZTFL1 CNGB3 NGLY1 CABP4 SEMA4A PANK2 CEP78 FAM161A RAX2 CACNA2D4 NIPAL1 KCNV2

Score below 0.1, mostly text-mined (38):
- CRB1 (crumbs cell polarity complex component 1)
- GUCA1B (guanylate cyclase activator 1B)
- GUCA2A (guanylate cyclase activator 2A)
- PRPH (peripherin)
- SNRPB (small nuclear ribonucleoprotein polypeptides B and B1)
- TST (thiosulfate sulfurtransferase)
- CEP250 (centrosomal protein 250)
- NMNAT1 (nicotinamide nucleotide adenylyltransferase 1)
- PITPNM3 (PITPNM family member 3)
- EYS (EGF-like photoreceptor maintenance factor)
- ACTB (actin beta)
- ALPG (alkaline phosphatase, germ cell)
- ARL3 (ARF like GTPase 3)
- CFAP410 (cilia and flagella associated protein 410)
- GUCY2D (guanylate cyclase 2D, retinal)
- CLTA (clathrin light chain A)
- CORD1 (cone rod dystrophy 1 (autosomal dominant))
- GNAT2 (G protein subunit alpha transducin 2)
- GNB3 (G protein subunit beta 3)
- GNGT2 (G protein subunit gamma transducin 2)
- NFE2L2 (NFE2 like bZIP transcription factor 2)
- PDC (phosducin)
- PHEX (phosphate regulating endopeptidase X-linked)
- PTPRC (protein tyrosine phosphatase receptor type C)
- RANGAP1 (Ran GTPase activating protein 1)
- ELOVL4 (ELOVL fatty acid elongase 4)
- TULP1 (TUB like protein 1)
- TULP2 (TUB like protein 2)
- ABCG2 (ATP binding cassette subfamily G member 2 (JR blood group))
- CORD8 (cone rod dystrophy 8)
- AHI1 (Abelson helper integration site 1)
- SPATA7 (spermatogenesis associated 7)
- MAP9 (microtubule associated protein 9)
- NRG4 (neuregulin 4)
- LCA5 (lebercilin LCA5)
- ADAMTS18 (ADAM metallopeptidase with thrombospondin type 1 motif 18)
- MFSD8 (major facilitator superfamily domain containing 8)
- PCARE (photoreceptor cilium actin regulator)
